Organism: Xenopus tropicalis
Source: Alliance of Genome Resources disease annotations
Evidence codes: IEA electronic annotation

Associated genes (1):
- men1 (menin 1): implicated via orthology, IEA based on MEN1 (Hsa)

Disease: duodenal gastrinoma
Identifier: DOID:7959
Synonyms: duodenal gastrin-producing neuroendocrine tumor; duodenal G-cell gastrin producing tumor; gastrinoma of duodenum; malignant duodenal gastrinoma
Parent terms: is a duodenum cancer; is a small intestine neuroendocrine neoplasm; is a gastrinoma
